# mammary gland morphogenesis

Organism: Rattus norvegicus
Source: Gene Ontology annotations
Aspect: biological process
Evidence codes: ISO sequence orthology

The process in which anatomical structures of the mammary gland are generated and organized. Morphogenesis refers to the creation of shape. The mammary gland is a large compound sebaceous gland that in female mammals is modified to secrete milk.

Genes annotated directly (3):
- Tgfbr2 (transforming growth factor, beta receptor 2): acts upstream of or within, ISO
- Stat6 (signal transducer and activator of transcription 6): acts upstream of or within, ISO
- Rln1 (relaxin 1): involved in, ISO

Further genes annotated to more specific terms (61):
Ahr, Ar, Areg, Arg1, Bmp4, Bsx, Btrc, Capn1, Cav1, Ccl11, Ccl2, Cp, Csf1, Csmd1, Ddr1, Elf3, Epha2, Erbb2, Erbb3, Esr1, Etv4, Fgf10, Fgfr2, Fut1, Gli2,
Gli3, Igfbp5, Kdm5b, Lrp5, Lrp6, Med1, Mst1, Msx2, Ncoa3, Nfkb1, Nr3c1, Nrg3, Ntn1, Pax3, Perp, Pgr, Phb2, Pml, Ptch1, Pthlh, Robo1, Rxfp1, Scrib, Sfrp4, Slc12a2,
Slit2, Sostdc1, Src, Stat5a, Tbx2, Tbx3, Tfap2c, Tgfb1, Vdr, Wnt4, Wnt5a

Identifier: GO:0060443
Parent terms: is a gland morphogenesis; part of mammary gland development
Child terms with annotated genes: mammary gland involution (14); mammary gland formation (8); mammary gland duct morphogenesis (41); nipple morphogenesis (2)
